# regulation of TOR signaling (GO:0032006)

Organism: Caenorhabditis elegans
Source: WormEnrichr library GO Biological Process GeneRIF
Set type: genes linked to the term through PubMed papers that mention both

Genes (17):
- cnnm-1 (Metal transporter cnnm-1)
- skn-1 (BZIP domain-containing protein;Protein skinhead-1)
- pch-2 (Putative pachytene checkpoint protein 2)
- hsf-1 (Heat shock transcription factor hsf-1)
- hpk-1 (Homeodomain-interacting protein kinase 1)
- atx-2 (Ataxin-2 homolog;Sm domain-containing protein)
- cnnm-3 (Metal transporter cnnm-3)
- pyk-1 (Pyruvate kinase)
- pak-1 (Serine/threonine-protein kinase pak-1)
- daf-16 (Forkhead box protein O)
- rsks-1 (Ribosomal protein S6 kinase beta)
- rheb-1 (GTP-binding protein Rheb homolog 1)
- gck-2 (Mitogen-activated protein kinase kinase kinase kinase)
- aak-2 (5'-AMP-activated protein kinase catalytic subunit alpha-2)
- hlh-30 (Helix-loop-helix protein 30)
- pept-1 (Peptide transporter family 1)
- pck-1 (Phosphoenolpyruvate carboxykinase)
